Absent distal phalanx of the 2nd toe
Homo sapiens, Human Phenotype Ontology gene annotations

Absence of distal phalanx of the second toe as a result of developmental aplasia.

Identifier: HP:0010432
Synonyms: Absent distal phalanx of the second toe; Absent outermost bone of the 2nd toe; Aplasia of the distal phalanx of the 2nd toe
Parent terms: is a Aplasia/Hypoplasia of the distal phalanx of the 2nd toe; is a Aplasia of the phalanges of the 2nd toe; is a Aplasia of the distal phalanges of the toes

Genes with this phenotype in their diseases (1):
- KCNN3 (potassium calcium-activated channel subfamily N member 3): Zimmermann-Laband syndrome 3 (OMIM:618658, 1/3)
